ABplpappap
Caenorhabditis elegans, WormBase anatomy annotations

embryonic cell

Identifier: WBbt:0006621
Parent terms: is a apoptotic cell; is a embryonic cell

Genes expressed here (5):
- ten-1 (EGF-like domain-containing protein;Teneurin-1;Tox-GHH domain-containing protein): WBPaper00025239
- hcp-3 (Histone H3-like centromeric protein hcp-3): uncertain, WBPaper00005281
- elt-6 (Transcription factor elt-6): WBPaper00040986; WBPaper00004833
- nhr-2 (Nuclear hormone receptor family member nhr-2): uncertain, WBPaper00002779
- egl-18 (Putative transcription factor egl-18): WBPaper00004833

Genes expressed here: WBPaper00040986 (7):
- saeg-2 (Suppressor of activated egl-4 protein 2)
- ceh-41 (Homeobox domain-containing protein)
- dsl-1 (Delta-like protein dsl-1)
- zip-8 (bZIP transcription factor 8)
- lsy-27 (Zinc finger protein lsy-27)
- myrf-2 (Myelin regulatory factor homolog 2, N-terminal)
- nhr-23 (Nuclear hormone receptor family member nhr-23)
